# TNFRSF1A

Organism: Homo sapiens
Source: miEAA, NPInter precursor

microRNAs (1):
- hsa-mir-196a-2
